# dilated cardiomyopathy 1II

Organism: Caenorhabditis elegans
Source: Alliance of Genome Resources disease annotations
Evidence codes: IEA electronic annotation

A dilated cardiomyopathy that has material basis in mutation in the CRYAB gene on chromosome 11q23.

Associated genes (6):
- ZK1128.7 (SHSP domain-containing protein): implicated via orthology, IEA based on CRYAB (Hsa)
- hsp-12.2 (Heat shock protein Hsp-12.2): implicated via orthology, IEA based on CRYAB (Hsa)
- hsp-12.1 (SHSP domain-containing protein): implicated via orthology, IEA based on CRYAB (Hsa)
- hsp-17 (SHSP domain-containing protein): implicated via orthology, IEA based on CRYAB (Hsa)
- hsp-12.6 (SHSP domain-containing protein): implicated via orthology, IEA based on CRYAB (Hsa)
- hsp-12.3 (SHSP domain-containing protein): implicated via orthology, IEA based on CRYAB (Hsa)

Identifier: DOID:0110450
Synonyms: CMD1II
Parent terms: is a autosomal dominant disease; is a dilated cardiomyopathy
